Organism: Sus scrofa
Source: Gene Ontology annotations
Aspect: biological process
Evidence codes: IEA electronic annotation

Genes annotated directly (1):
- NFKBIZ (NFKB inhibitor zeta): involved in, IEA

Further genes annotated to more specific terms (7):
CAPN10, EDNRA, SIX3, BID, CASP6, ATF2, RYR2

GO term: epithelial cell apoptotic process
Any apoptotic process in an epithelial cell.
Identifier: GO:1904019
Synonyms: epitheliocyte apoptotic process
Parent terms: is a apoptotic process
Child terms with annotated genes: type B pancreatic cell apoptotic process (2); hepatocyte apoptotic process (3); podocyte apoptotic process (1); lens fiber cell apoptotic process (1)
